Relations of Homo sapiens USB1 in MSigDB transcription factor motif sets, through Pathway Commons

USB1 has its expression controlled by ELK1; GABPA; GABPB2; SP1; TCF3.